# Guillain-Barre Syndrome, Familial

Organism: Homo sapiens
Source: Enrichr library DisGeNET
Set type: genes associated with a disease
Resource: https://www.disgenet.org

Genes (15):
OCLN FTSJ3 IL18 CADM1 PLB1 CXCL2 LEP FTSJ1 PMP22 YWHAZ PLA2G1B COX8A CXCL1 IL4 IL1B
